# Cinalukast

Organism: Homo sapiens
Source: DSigDB
Evidence: PubChem bioassay activity

Targets (4):
- CYP3A4 (cytochrome P450 family 3 subfamily A member 4): Potency 6.3096 uM
- NFE2L2 (NFE2 like bZIP transcription factor 2): Ratio Potency (uM) 23.7083 uM
- PPARG (peroxisome proliferator activated receptor gamma)
- AHR (aryl hydrocarbon receptor): AhR Potency (uM) 8.09594 uM; Potency 8.4127 uM
